microRNA set: Peripheral nerve injuries
Species: Mus musculus
Database: miEAA, MNDR precursor

microRNAs (103):
mmu-mir-434, mmu-mir-455, mmu-mir-210, mmu-mir-495, mmu-mir-296, mmu-mir-183, mmu-mir-483, mmu-mir-151, mmu-mir-376b, mmu-mir-379, mmu-mir-27b, mmu-mir-34a, mmu-mir-29c, mmu-mir-320, mmu-let-7e, mmu-mir-488, mmu-mir-431, mmu-mir-23b, mmu-mir-487b, mmu-mir-182, mmu-mir-107, mmu-mir-338, mmu-mir-127, mmu-mir-22, mmu-mir-669c,
mmu-mir-29a, mmu-mir-468, mmu-mir-17, mmu-mir-323, mmu-mir-351, mmu-mir-187, mmu-mir-133b, mmu-mir-134, mmu-mir-331, mmu-mir-339, mmu-mir-99a, mmu-mir-449a, mmu-mir-223, mmu-mir-30a, mmu-mir-221, mmu-mir-668, mmu-mir-326, mmu-mir-448, mmu-mir-380, mmu-mir-702, mmu-mir-100, mmu-mir-181c, mmu-mir-764, mmu-mir-140, mmu-mir-712,
mmu-mir-341, mmu-let-7b, mmu-mir-328, mmu-mir-186, mmu-mir-191, mmu-mir-99b, mmu-mir-30d, mmu-mir-146b, mmu-mir-652, mmu-mir-25, mmu-mir-150, mmu-mir-204, mmu-mir-30b, mmu-let-7d, mmu-mir-92b, mmu-mir-31, mmu-mir-149, mmu-mir-770, mmu-mir-324, mmu-mir-574, mmu-mir-27a, mmu-mir-125a, mmu-mir-143, mmu-let-7i, mmu-mir-188,
mmu-mir-532, mmu-mir-214, mmu-mir-423, mmu-mir-676, mmu-mir-672, mmu-mir-146a, mmu-mir-132, mmu-mir-539, mmu-mir-26b, mmu-mir-345, mmu-mir-98, mmu-mir-34b, mmu-mir-541, mmu-mir-93, mmu-mir-342, mmu-mir-23a, mmu-mir-30e, mmu-mir-193b, mmu-mir-674, mmu-mir-34c, mmu-mir-340, mmu-mir-222, mmu-mir-212, mmu-mir-383, mmu-mir-15a,
mmu-mir-130a, mmu-mir-384, mmu-mir-325
